Gene list: PMC2700035__F6
Species: Homo sapiens
Database: Harmonizome dataset PFOCR Pathway Figure Associations 2024
Description: Load-driven signaling pathways predicted with ankle loading at 1 h after the last loading (Pathway Figure Optical Character Recognition, )
Study: PMC2700035
Link: https://pfocr.wikipathways.org/figures/PMC2700035__F6.html
Set type: pathway
Association: protein-pathway associations extracted from figures in published literature
Measurement: association by literature curation

Genes (13):
RHOA, CD47, PROC, CHAD, FST, CTNNB1, SMAD4, SMAD7, GK3, RB1, APC, CER1, SKA1
